# atpase dependent transmembrane transport complex

Organism: Homo sapiens
Source: Harmonizome dataset COMPARTMENTS Curated Protein Localization Evidence Scores
Set type: cellular component
Association: protein-cellular component associations by integrating evidence from manual literature curation
Measurement: association by literature curation

A transmembrane protein complex that functions in ATPase dependent active transport across a membrane. (Gene Ontology, GO_0098533)

Genes (19):
- PLN (phospholamban)
- ABCB6 (ATP binding cassette subfamily B member 6 (LAN blood group))
- ATP1A3 (ATPase Na+/K+ transporting subunit alpha 3)
- ATP1A4 (ATPase Na+/K+ transporting subunit alpha 4)
- ABCA2 (ATP binding cassette subfamily A member 2)
- ABCD4 (ATP binding cassette subfamily D member 4)
- ABCA7 (ATP binding cassette subfamily A member 7)
- ATP12A (ATPase H+/K+ transporting non-gastric alpha2 subunit)
- ABCF2 (ATP binding cassette subfamily F member 2)
- ATP1B1 (ATPase Na+/K+ transporting subunit beta 1)
- ATP1B3 (ATPase Na+/K+ transporting subunit beta 3)
- ATP1B2 (ATPase Na+/K+ transporting subunit beta 2)
- ATP1A1 (ATPase Na+/K+ transporting subunit alpha 1)
- ABCB8 (ATP binding cassette subfamily B member 8)
- FXYD2 (FXYD domain containing ion transport regulator 2)
- ATP1A2 (ATPase Na+/K+ transporting subunit alpha 2)
- FXYD1 (FXYD domain containing ion transport regulator 1)
- ATP1B4 (ATPase Na+/K+ transporting family member beta 4)
- ATP4B (ATPase H+/K+ transporting subunit beta)
